# GLMP (glycosylated lysosomal membrane protein)

Organism: Homo sapiens
Source: ChEA3 tissue library, heart
Content: genes co-expressed with the factor in samples of this tissue

Co-expressed genes (300):
SCAMP4, TMED9, APMAP, AP1S1, RPN2, TMED3, SLC35B2, DAP, VAT1, MMP14, RNPEP, COLGALT1, FKBP10, AP2S1, KDELR1, PPIB, PRAF2, MICAL1, CD276, MGAT4B, MYDGF, SLC39A7, ZYX, MAN1B1, AP5Z1,
CLIP3, GBA1, GANAB, GRN, EPS8L2, PLIN3, MARVELD1, DDOST, MAPK7, ASPHD1, SIGMAR1, TMEM214, YKT6, SSR2, RIC8A, PDIA5, P4HB, PDIA3, TMSB10, LDOC1, TPST1, ACLY, EXT2, SUMF2, NAGLU,
PLOD3, TRIM46, ARF4, SLC35C1, EDEM2, SGSH, LRRC42, CANT1, FADS2, DNASE2, MOGS, IRAK1, SHC1, LRRC59, GRINA, ARFIP2, UCHL1, PLXNA3, PLXNB2, ARPC3, S100A11, STIMATE, FCHSD1, MAN2B1, TCTN3,
P3H3, CDK5, ABCC1, NCSTN, VASN, PEPD, ATP13A2, DCTD, TNFRSF21, SEC13, NAGPA, DPP3, SPHK2, LASP1, LRRC8E, MRC2, GPR108, ATP13A1, VKORC1, STXBP2, CTTN, SLC52A2, SH3BGRL3, ANXA5, RRBP1,
FTL, TM9SF1, BAX, SEC61A1, ERGIC1, ERGIC3, TRIP6, GFUS, HHIPL1, SCRN1, ZDHHC16, PHF23, TP53, PRPS1, POGLUT2, PRAG1, ZNF815P, PLBD2, MYO1D, TRAF7, CLPTM1L, CORO1B, MBOAT7, BOK, C11orf24,
SLC38A12, PYCR1, PLOD1, IDUA, SEMA4F, ANO10, ITGB5, WNK4, TMEM208, LRP10, PDLIM2, GALNT10, DHCR7, WDR46, PRDX4, ITGA3, SLC25A1, DPP4, SLC66A1, CLSTN1, UBE2Z, LOXL1, CNPY4, RPL29P19, GALNT2,
SLC16A13, PIGV, LSS, CDH11, SCARF2, PLPPR2, SEC24D, ENTREP3, ARHGEF34P, RCN3, FKBPL, CERCAM, TBC1D9B, NIBAN2, DBN1, ZFYVE1, SLC39A6, EMP3, ALG1, GALNS, BCAP31, RETREG2, CD200, SLC16A3, SLC2A10,
ISY1-RAB43, AP2A1, GPX8, ACTN4, NECAP2, PON2, LAMP1, RAB34, MPZL1, PI4K2A, AMDHD2, ELF4, TOR1A, FTSJ1, COL1A2, SQLE, GNPDA1, ARHGDIA, NAGK, LMF2, LMAN2, SSH3, OSTC, CAP1, TP53I3,
SPRN, YIF1B, GAREM2, SLC39A11, CLBA1, SCAMP5, COL1A1, STT3A, DDB2, ACTN1, SURF4, ARMC9, CDC42EP1, SHISA5, PPP1R18, NCLN, FTH1, B3GAT3, CEP170B, ERCC2, DGKQ, INF2, DCAF4, CREB3L1, CYB561D2,
B4GALT7, KCTD5, ALDH18A1, OAT, CNN3, PTK7, KIF3B, KDELR3, ITGA5, PFN1, EFEMP2, DEGS1, SND1, SLC36A1, GMPPA, TM9SF4, PAPSS2, TOR1B, TMEM184B, GIPC1, MAGED4B, ZNF425, NCS1, DDR1, IKBIP,
RNF121, DUSP14, PNPLA6, SNX33, PIP4K2C, LAMP2, CNTNAP1, RAC2, PIK3R2, TRAPPC14, PIEZO1, XPO6, MAGED1, PDLIM7, KIRREL1, TFE3, MXRA8, MINPP1, FBXW9, SPRED3, S100A16, SLC2A6, THY1, PIGG, CLIC1,
RECK, NDST1, ACOT7, LBHD1, ELOVL1, AKT1S1, UNC45A, AMPD2, COPG1, MEGF6, AMIGO2, RAB5C, SLC22A23, SDF4, DEPDC7, ENTPD7, PGLS, LIMK2, TRPC4AP, DOLK, GLT8D1, FGFRL1, CNN2, SLC20A1, GSS
